Gene class: Favorable prognostic genes in Glioblastoma Multiforme (validation) (part 2 of 2)
Species: Homo sapiens
Database: Human Protein Atlas

Genes, continued:
- WAPL: (potential, p 3.46e-4)
- CIAPIN1: (potential, p 2.52e-4)
- VARS2: (potential, p 1.97e-4)
- TFAM (transcription factor A, mitochondrial): (potential, p 6.12e-6)
- KIF22 (kinesin family member 22): (potential, p 5.67e-4)
- PCDH15: (potential, p 1.23e-5)
- IGSF21: (potential, p 2.48e-4)
- KCNN3: (potential, p 4.11e-4)
- CYP21A2: (potential, p 7.59e-4)
- WBP1: (potential, p 3.37e-4)
- MTRFR: (potential, p 1.07e-4)
- TNFRSF13C: (potential, p 1.54e-5)
- FXYD6: (potential, p 7.57e-4)
- ADD2: (potential, p 1.33e-4)
- TACR1: (potential, p 1.96e-4)
- RASAL2: (potential, p 5.61e-4)
- CAMK1D: (potential, p 2.86e-4)
- CDHR1: (potential, p 2.04e-5)
- DDX11: (potential, p 1.56e-4)
- SOX13: (potential, p 2.80e-4)
- ANKRD16 (ankyrin repeat domain 16): (potential, p 6.32e-5)
- TANGO6: (potential, p 1.92e-4)
- PHKG2: (potential, p 4.27e-4)
- POLDIP3: (potential, p 7.71e-4)
- ZNF707: (potential, p 3.52e-4)
- GREB1L: (potential, p 2.24e-5)
- JPH4 (junctophilin 4): (potential, p 1.14e-4)
- MCF2L2: (potential, p 1.92e-5)
- CUX2: (potential, p 2.58e-4)
- BICD2: (potential, p 6.09e-5)
- HECW2: (potential, p 6.87e-5)
- MANEAL: (potential, p 5.72e-5)
- SAMD8: (potential, p 6.66e-4)
- PSMG2: (potential, p 9.75e-4)
- SLC25A51: (potential, p 3.15e-4)
- SHLD2: (potential, p 9.58e-4)
- PSD (pleckstrin and Sec7 domain containing): (potential, p 2.01e-4)
- ZBTB5: (potential, p 1.88e-4)
- RNASEH2B: (potential, p 9.31e-4)
- ATRNL1: (potential, p 1.56e-4)
- PDCD11: (potential, p 1.09e-5)
- STUM: (potential, p 7.74e-4)
- TMEM35A (transmembrane protein 35A): (potential, p 1.60e-5)
- UCN: (potential, p 1.59e-4)
- TAFA2 (TAFA chemokine like family member 2): (potential, p 1.25e-4)
- PPA1: (potential, p 5.54e-7)
- OSGIN2: (potential, p 4.10e-4)
- FGF12: (potential, p 7.25e-7)
- MYH10: (potential, p 1.72e-4)
- DCX (doublecortin): (potential, p 2.91e-4)
- E2F4: (potential, p 5.47e-5)
- DDX28: (potential, p 8.49e-4)
- PCP4: (potential, p 2.03e-4)
- GPR173: (potential, p 3.26e-5)
- ZDHHC22: (potential, p 9.77e-5)
- TAF5: (potential, p 3.87e-4)
- TCP10L: (potential, p 7.01e-4)
- ZMYND11: (potential, p 1.44e-4)
- ASAP3: (potential, p 4.83e-4)
- HECW1: (potential, p 7.33e-4)
- KAT8: (potential, p 2.72e-5)
- ZSCAN2: (potential, p 5.30e-5)
- TLK2: (potential, p 4.81e-5)
- ELAPOR2: (potential, p 5.18e-4)
- ARHGEF7: (potential, p 3.40e-4)
- AIM2: (potential, p 9.39e-4)
- FAM133B (family with sequence similarity 133 member B): (potential, p 3.44e-4)
- TMEFF2: (potential, p 2.12e-4)
- PCDH7: (potential, p 2.32e-5)
- JRK: (potential, p 1.71e-4)
- FAM133A: (potential, p 6.87e-4)
- DUS2 (dihydrouridine synthase 2): (potential, p 1.61e-5)
- CNNM2: (potential, p 2.62e-4)
- JMJD1C: (potential, p 1.09e-4)
- AKAP5: (potential, p 4.75e-5)
- STH: (potential, p 2.51e-4)
- BAHD1: (potential, p 7.61e-4)
- CSKMT: (potential, p 1.16e-6)
- JMJD4: (potential, p 3.12e-4)
- SMC3: (potential, p 3.30e-4)
- PGAP4: (potential, p 7.29e-5)
- ARHGAP12: (potential, p 6.08e-5)
- VPS4A: (potential, p 9.83e-6)
- TMEM121B: (potential, p 9.32e-4)
- FAXC: (potential, p 9.18e-4)
- CAMTA1: (potential, p 2.10e-4)
- GPRIN1: (potential, p 7.78e-5)
- ZCCHC18 (zinc finger CCHC-type containing 18): (potential, p 2.99e-4)
- CLEC4F: (potential, p 9.56e-4)
- NDUFS2: (potential, p 5.35e-5)
- MICAL3: (potential, p 7.74e-5)
- SBK1: (potential, p 7.78e-5)
- ZSWIM1: (potential, p 3.10e-4)
- USP20: (potential, p 8.32e-4)
- ZSWIM3: (potential, p 2.05e-4)
- NRG3: (potential, p 7.78e-4)
- DENND5B: (potential, p 4.91e-4)
- RELCH: (potential, p 4.29e-4)
- BRD1 (bromodomain containing 1): (potential, p 6.65e-4)
- COX15: (potential, p 9.84e-5)
- TRIM35: (potential, p 5.98e-5)
- GDF9: (potential, p 5.20e-4)
- CNTF: (potential, p 1.30e-5)
- MTPAP: (potential, p 2.79e-6)
- DCAF11: (potential, p 1.92e-4)
- BMPR1A: (potential, p 5.70e-5)
- KAT6B: (potential, p 4.79e-5)
- CDC123 (cell division cycle 123): (potential, p 1.59e-6)
- CMTM2: (potential, p 4.09e-4)
- NUP93: (potential, p 1.43e-5)
- ID1 (inhibitor of DNA binding 1): (potential, p 2.32e-4)
- NOC3L: (potential, p 2.89e-4)
- ZNF687: (potential, p 1.84e-4)
- CAMKV: (potential, p 9.55e-5)
- TASOR2: (potential, p 5.61e-6)
- COG4: (potential, p 1.62e-5)
- TCAP (titin-cap): (potential, p 5.70e-5)
- CHST9: (potential, p 3.07e-4)
- RBM17: (potential, p 1.57e-5)
- JADE3 (jade family PHD finger 3): (potential, p 2.00e-4)
- GPATCH3: (potential, p 1.46e-4)
- C20orf204: (potential, p 7.00e-4)
- ARMCX4 (armadillo repeat containing X-linked 4): (potential, p 1.65e-4)
- HERC1: (potential, p 2.05e-4)
- GABBR1: (potential, p 5.87e-5)
- SLC25A21: (potential, p 7.03e-4)
- TAF1D: (potential, p 7.79e-4)
- ANGEL1: (potential, p 5.75e-4)
- FBXO31: (potential, p 5.96e-5)
- ARHGAP36: (potential, p 5.40e-4)
- FAM222A (family with sequence similarity 222 member A): (potential, p 4.95e-4)
- CUL2: (potential, p 1.04e-5)
- PUF60: (potential, p 3.33e-4)
- FAM149B1: (potential, p 8.82e-5)
- MACROH2A2: (potential, p 1.97e-6)
- ATP2B2: (potential, p 2.03e-5)
- SPOUT1: (potential, p 2.95e-7)
- REPS2: (potential, p 8.98e-5)
- ANKS3 (ankyrin repeat and sterile alpha motif domain containing 3): (potential, p 8.63e-4)
- CA8: (potential, p 1.33e-4)
- PPP1R1A: (potential, p 9.26e-4)
- MTMR4 (myotubularin related protein 4): (potential, p 1.71e-4)
- ACAP3: (potential, p 9.60e-4)
- BRD9: (potential, p 2.19e-4)
- SNAP91: (potential, p 4.88e-6)
- RTP5: (potential, p 3.21e-4)
- SPMIP1: (potential, p 1.07e-5)
- WDR74: (potential, p 7.50e-4)
- VIPR2 (vasoactive intestinal peptide receptor 2): (potential, p 4.77e-5)
- CPAP: (potential, p 3.24e-4)
- EHMT1: (potential, p 2.76e-4)
- RAB2B: (potential, p 3.35e-4)
- TMEFF1: (potential, p 5.27e-5)
- TRPT1: (potential, p 6.27e-4)
- UBR1 (ubiquitin protein ligase E3 component n-recognin 1): (potential, p 8.35e-4)
- BRPF1: (potential, p 1.10e-4)
- CIAO1: (potential, p 8.72e-5)
- PRDM15: (potential, p 3.74e-4)
- KIFBP: (potential, p 1.79e-4)
- GNAI1: (potential, p 6.96e-4)
- ENSG00000255641: (potential, p 4.44e-4)
- MAP3K4: (potential, p 2.24e-4)
- ACRV1 (acrosomal vesicle protein 1): (potential, p 2.66e-4)
- CABLES1: (potential, p 1.37e-6)
- ZFTRAF1: (potential, p 2.48e-4)
- RPP38: (potential, p 1.50e-6)
- ADAMTS20: (potential, p 1.94e-4)
- BEST3: (validated, p 4.85e-4)
- SLC25A28: (potential, p 7.37e-4)
- RBM4B: (potential, p 7.41e-4)
- ASAH2B: (potential, p 1.34e-4)
- BACC1: (potential, p 7.83e-5)
- ATE1: (potential, p 8.97e-4)
- RANBP17: (potential, p 1.76e-6)
- KLRC3: (potential, p 4.36e-4)
- MSL1: (potential, p 7.31e-4)
- TET1 (tet methylcytosine dioxygenase 1): (potential, p 1.85e-4)
- LRSAM1: (potential, p 3.52e-4)
- BRICD5: (potential, p 4.78e-4)
- LRCH2: (potential, p 7.81e-4)
- ZKSCAN2: (potential, p 6.05e-4)
- EML5: (potential, p 8.78e-4)
- ZNF688: (potential, p 2.30e-4)
- DEF8: (potential, p 5.24e-5)
- PRMT7: (potential, p 3.57e-4)
- OTUD5: (potential, p 5.12e-4)
- ZNF804A: (potential, p 7.84e-4)
- TSFM: (potential, p 8.00e-5)
- KLHL13: (potential, p 5.07e-4)
- ZNF202: (potential, p 6.09e-4)
- ZNF714: (potential, p 9.34e-4)
- BCL11B: (potential, p 6.49e-4)
- ATP6V1G2: (potential, p 7.15e-4)
- NPM2: (potential, p 5.56e-4)
- SUV39H2: (potential, p 9.26e-5)
- SAP30BP: (potential, p 6.66e-4)
- ZER1: (potential, p 1.07e-4)
- TUSC3 (tumor suppressor candidate 3): (potential, p 4.61e-4)
- ADAM22: (potential, p 6.83e-5)
- RPL29: (potential, p 5.38e-5)
- ATP1A3: (potential, p 2.73e-5)
- SLC2A8: (potential, p 1.52e-5)
- NUDT11: (potential, p 1.55e-4)
- BMP4 (bone morphogenetic protein 4): (potential, p 3.49e-5)
- CHD7: (potential, p 1.93e-4)
- DGKI: (potential, p 8.58e-5)
- CASP9: (potential, p 1.28e-4)
- TRERF1: (potential, p 5.53e-5)
- METTL3: (potential, p 1.04e-4)
- PWWP2B: (potential, p 5.89e-5)
- FBXO34: (potential, p 5.52e-5)
- TTC9B: (potential, p 5.18e-4)
- RMND5A (required for meiotic nuclear division 5 homolog A): (potential, p 5.75e-5)
- EDNRA: (potential, p 1.72e-4)
- ELP1: (potential, p 3.10e-4)
- KIN: (potential, p 2.04e-5)
- HMX1: (potential, p 1.12e-5)
- CDKN2B: (potential, p 1.61e-6)
- RPL10: (potential, p 1.46e-4)
- VWC2L: (potential, p 8.83e-5)
- RBM5: (potential, p 6.20e-4)
- RPSA: (potential, p 1.46e-4)
- TEX10: (potential, p 1.88e-4)
- LRRC37B (leucine rich repeat containing 37B): (potential, p 9.67e-4)
- FBH1: (potential, p 1.05e-6)
- OPHN1: (validated, p 5.53e-5)
- CNPY2: (potential, p 6.03e-4)
- AKNAD1: (potential, p 8.81e-4)
- ECD: (potential, p 1.07e-6)
- RPRD1A (regulation of nuclear pre-mRNA domain containing 1A): (potential, p 5.04e-5)
- ASB13: (potential, p 2.20e-5)
- OCRL: (potential, p 6.08e-5)
- CPEB3: (potential, p 9.86e-4)
- SMIM18: (potential, p 2.82e-4)
- GADD45G (growth arrest and DNA damage inducible gamma): (potential, p 1.55e-4)
- AMOTL2: (potential, p 1.75e-5)
- NR0B1: (potential, p 1.25e-4)
- MTMR1: (potential, p 2.18e-4)
- MTAP: (potential, p 3.93e-6)
- DNAJC7: (potential, p 2.06e-4)
- METTL17: (potential, p 5.72e-4)
- EFS: (potential, p 2.02e-4)
- DOP1A: (potential, p 8.76e-4)
- HES5: (validated, p 3.13e-5)
- GFOD2: (potential, p 8.50e-5)
- RPL7A: (potential, p 9.34e-5)
- FBXL6: (potential, p 4.26e-4)
- EYA1: (potential, p 9.69e-5)
- MSTN: (validated, p 3.52e-4)
- TCF25: (potential, p 8.02e-4)
- RPL7: (potential, p 5.28e-5)
- GBF1: (potential, p 1.64e-4)
- GBA2: (potential, p 3.14e-4)
- MN1: (potential, p 6.96e-4)
- PLEKHO1: (potential, p 2.34e-4)
- KDM2B: (potential, p 1.34e-4)
- MAP3K3: (potential, p 2.84e-4)
- RPL6 (ribosomal protein L6): (potential, p 5.92e-5)
- ZNF22: (potential, p 2.01e-5)
- TAF5L: (potential, p 5.00e-4)
- KLHL9: (potential, p 7.07e-4)
- SRSF9: (potential, p 7.21e-4)
- SCAMP5: (potential, p 6.82e-4)
- MCU: (potential, p 1.65e-5)
- TEX30: (potential, p 3.36e-4)
- AKR1C1: (potential, p 2.55e-4)
- DNASE1L2 (deoxyribonuclease 1 like 2): (potential, p 1.66e-5)
- CALCRL: (potential, p 6.86e-6)
- AFF2: (potential, p 5.08e-5)
- SGCD: (potential, p 5.68e-4)
- MYT1: (potential, p 4.11e-4)
- UNC80: (potential, p 5.79e-4)
- ALDH18A1: (potential, p 4.32e-4)
- ZNF33B: (potential, p 2.13e-4)
- GHR: (potential, p 4.80e-5)
- TAOK2: (potential, p 2.29e-6)
- BMP2: (potential, p 1.73e-4)
- RPL36A: (potential, p 1.46e-4)
- IPMK: (potential, p 1.21e-4)
- TRIM67: (potential, p 2.94e-4)
- FAM219B: (potential, p 7.88e-4)
- ZBTB2: (potential, p 7.65e-4)
- TSTD2: (potential, p 6.61e-4)
- ATP8B2: (potential, p 8.02e-4)
- ALCAM: (potential, p 6.10e-4)
- PSMA6: (potential, p 4.58e-4)
- DAB2IP: (potential, p 9.83e-4)
- RNF152: (potential, p 1.66e-6)
- LGR5: (potential, p 2.80e-4)
- PPP2R5A: (potential, p 7.46e-4)
- NFRKB: (potential, p 1.16e-4)
- SCNM1: (potential, p 6.49e-4)
- RPL23A: (potential, p 5.92e-5)
- SLC7A14: (potential, p 7.28e-4)
- USP22: (potential, p 7.36e-4)
- SNX12: (potential, p 6.84e-4)
- MCF2: (potential, p 1.68e-4)
- MIB1: (potential, p 7.18e-4)
- ENHO: (potential, p 5.93e-5)
- KCNIP3: (potential, p 3.05e-4)
- POGK: (potential, p 6.07e-4)
- TRMT44: (potential, p 7.76e-5)
- UBQLN4: (potential, p 1.57e-4)
- PRSS35: (potential, p 7.13e-4)
- COQ9: (potential, p 3.69e-5)
- HSPA14: (potential, p 3.35e-7)
- GRHL1 (grainyhead like transcription factor 1): (potential, p 9.61e-5)
- ERC2: (potential, p 7.39e-6)
- RB1CC1: (potential, p 2.72e-4)
- PCSK1N: (potential, p 3.91e-5)
- ALDOC: (potential, p 2.98e-4)
- STMN1: (potential, p 1.58e-4)
- TRDMT1: (potential, p 3.29e-4)
- ST8SIA3: (potential, p 7.23e-4)
- HINFP (histone H4 transcription factor): (potential, p 4.56e-5)
- STRIP1: (potential, p 2.46e-6)
- ABRAXAS2 (abraxas 2, BRISC complex subunit): (potential, p 4.69e-4)
- SOX3: (potential, p 3.32e-4)
- SIRT7: (potential, p 7.12e-4)
- MASTL: (potential, p 6.37e-4)
- ACSF3: (potential, p 4.96e-4)
- GRID2: (potential, p 1.60e-5)
- POMK: (potential, p 8.61e-4)
- SDR39U1: (potential, p 8.00e-4)
- PHF21B: (potential, p 3.20e-5)
- FSD1 (fibronectin type III and SPRY domain containing 1): (potential, p 3.78e-4)
- NEU3: (potential, p 2.40e-4)
- SART3: (potential, p 9.29e-5)
- TDRKH (tudor and KH domain containing): (potential, p 1.73e-4)
- USP43: (potential, p 6.06e-4)
- CTBP2: (potential, p 9.76e-4)
- NCAM2: (potential, p 6.43e-4)
- TRIM11: (potential, p 1.49e-5)
- SFMBT2: (potential, p 2.60e-4)
- EVL: (potential, p 3.26e-5)
- TUBB3: (potential, p 3.37e-4)
- ZNF676 (zinc finger protein 676): (potential, p 6.95e-4)
- PINX1: (potential, p 4.10e-4)
- ZNF362: (potential, p 6.28e-4)
- TNK2: (potential, p 9.49e-4)
- LYG1: (potential, p 5.66e-4)
- MICU1 (mitochondrial calcium uptake 1): (potential, p 2.84e-4)
- CACNA1E: (potential, p 5.61e-5)
- PPIF: (potential, p 2.44e-4)
- CPT1B: (potential, p 1.69e-4)
- ELP2: (potential, p 7.59e-4)
- ASCC1: (potential, p 2.73e-5)
- SGPL1: (potential, p 1.34e-4)
- NPPA: (potential, p 1.99e-5)
- RPL18A: (potential, p 8.13e-5)
- KLRC2: (potential, p 6.25e-4)
- ZUP1: (potential, p 8.98e-4)
- DPM2: (potential, p 9.89e-4)
- SLC1A1: (potential, p 2.12e-5)
- QRICH2: (potential, p 2.46e-4)
- PRPS1: (potential, p 3.80e-5)
- NABP2: (potential, p 4.70e-4)
- NETO1: (potential, p 2.48e-4)
- LPCAT4: (potential, p 3.00e-5)
- SHISA7: (potential, p 1.41e-5)
- NUDT5: (potential, p 1.39e-5)
- ARHGAP21: (potential, p 2.73e-4)
- FUT9: (potential, p 6.92e-5)
- SAYSD1: (potential, p 4.95e-4)
- POLL: (potential, p 2.15e-4)
- PAAF1: (potential, p 1.94e-4)
- MRPL46: (potential, p 4.53e-4)
- TSC1: (potential, p 9.62e-4)
- ELMO1: (potential, p 2.04e-4)
- CUEDC1: (potential, p 5.67e-4)
- FBXO21: (potential, p 2.09e-4)
- ADGRL3: (potential, p 9.32e-4)
- PANK1: (potential, p 2.05e-4)
- REXO5: (potential, p 5.81e-5)
- CIBAR1: (potential, p 6.57e-4)
- HDIP1: (potential, p 2.23e-5)
- TTC4: (potential, p 3.56e-4)
- VPS45: (potential, p 5.51e-4)
- ZNF823: (potential, p 5.53e-4)
- TRPC3: (potential, p 2.30e-4)
- ADO: (potential, p 7.41e-6)
- ENAH: (potential, p 2.55e-4)
- TMEM240: (potential, p 5.75e-4)
- RIPPLY2: (potential, p 6.51e-5)
- AP2M1: (potential, p 7.49e-4)
- MAP3K13: (potential, p 2.15e-5)
- FAHD2A: (potential, p 4.10e-4)
- ATF7IP: (potential, p 1.01e-4)
- BMS1 (BMS1 ribosome biogenesis factor): (potential, p 7.25e-6)
- RXRB: (potential, p 4.82e-4)
- DOK6: (potential, p 3.10e-6)
- ZNF98: (potential, p 1.49e-4)
- ZMYM2: (potential, p 3.80e-6)
- E4F1 (E4F transcription factor 1): (potential, p 6.36e-4)
- RPUSD4: (potential, p 2.13e-4)
- DLGAP1: (potential, p 4.91e-7)
- GPKOW: (potential, p 2.73e-6)
- KLHDC3: (potential, p 4.92e-5)
- LRRTM4: (potential, p 3.89e-4)
- CCNY: (potential, p 3.26e-5)
- SCN3A: (potential, p 3.01e-4)
- CSMD3: (potential, p 5.38e-5)
- CHD5: (potential, p 1.05e-4)
- CNTFR: (potential, p 6.55e-4)
- RTL9: (potential, p 2.13e-4)
- DRP2 (dystrophin related protein 2): (potential, p 8.85e-5)
- ATOH8 (atonal bHLH transcription factor 8): (potential, p 4.24e-5)
- SLITRK1: (potential, p 1.34e-4)
- SKOR1: (potential, p 5.28e-6)
- TFAP2E: (potential, p 5.98e-5)
- PQBP1: (potential, p 6.70e-4)
- EYS: (potential, p 8.44e-4)
- LZTS2: (potential, p 7.04e-4)
- ADGRA1: (potential, p 1.12e-4)
- TNRC6C: (potential, p 3.44e-4)
- ARHGEF9: (potential, p 1.68e-4)
- SMG5 (SMG5 nonsense mediated mRNA decay factor): (potential, p 7.31e-4)
- WASHC2C: (potential, p 2.11e-5)
- NDST2: (potential, p 6.41e-5)
- SENP3: (potential, p 1.02e-4)
- LRRTM1: (potential, p 1.83e-5)
- ADK: (potential, p 5.63e-5)
- SSTR2: (potential, p 4.25e-5)
- MYCN: (potential, p 1.47e-5)
- TRMT1: (potential, p 7.78e-4)
- ZNF251: (potential, p 6.85e-4)
- CHUK: (potential, p 2.79e-4)
- PANK4: (potential, p 6.72e-4)
- EIPR1: (potential, p 1.50e-5)
- ONECUT2: (potential, p 2.27e-4)
- AKR1C3: (potential, p 1.50e-4)
- LBHD1: (potential, p 3.25e-4)
- RAPGEF4: (potential, p 3.87e-4)
- SOX8: (potential, p 4.62e-4)
- TARBP1: (potential, p 1.62e-4)
- EEF2KMT: (potential, p 3.30e-4)
- COP1: (potential, p 6.16e-4)
- HEY1: (validated, p 3.37e-4)
- ASB3: (potential, p 8.95e-4)
- SHB: (potential, p 7.84e-4)
- OXSM: (potential, p 3.89e-4)
- DUSP26: (potential, p 1.31e-4)
- SMPD3: (potential, p 7.09e-6)
- ZNF319: (potential, p 4.61e-4)
- TBC1D10B: (potential, p 1.81e-5)
- ZNF572: (potential, p 3.75e-5)
- SPRYD4: (potential, p 1.34e-4)
- TULP4: (potential, p 3.58e-5)
- DERA: (potential, p 7.08e-4)
- NPB: (potential, p 1.81e-4)
- TNKS2: (potential, p 3.85e-4)
- TBC1D7 (TBC1 domain family member 7): (potential, p 5.04e-5)
- VWCE: (potential, p 2.93e-4)
- FAM171A2: (potential, p 9.60e-4)
- RASD1: (potential, p 4.70e-4)
- NKD1: (potential, p 2.81e-5)
- RABL6: (potential, p 2.74e-4)
- ABHD6: (potential, p 2.16e-5)
- PRC1: (potential, p 5.62e-4)
- PPP6R3 (protein phosphatase 6 regulatory subunit 3): (potential, p 2.66e-4)
- NVL (nuclear VCP like): (potential, p 9.90e-4)
- PCDH11Y: (potential, p 7.46e-4)
- FREY1: (potential, p 3.22e-5)
- PSPC1: (potential, p 7.32e-4)
- DLL1: (potential, p 8.67e-6)
- TRAPPC8 (trafficking protein particle complex subunit 8): (potential, p 7.14e-4)
- MTMR7: (potential, p 7.71e-4)
- WDR45: (potential, p 6.23e-4)
- HDAC5: (potential, p 5.15e-4)
- DENND11: (potential, p 9.12e-4)
- CCAR1: (potential, p 4.12e-4)
- MAST1: (potential, p 2.75e-4)
- MNAT1: (potential, p 1.92e-4)
- ZNF771: (potential, p 1.65e-5)
- NRIP2: (potential, p 1.32e-4)
- IDI1: (potential, p 9.61e-4)
- USP54: (potential, p 7.70e-4)
- RSPO3 (R-spondin 3): (potential, p 6.74e-4)
- C1QL1: (potential, p 1.17e-5)
- HDAC4: (potential, p 2.43e-4)
- RGS7BP: (potential, p 7.19e-4)
- KYAT1: (potential, p 9.25e-6)
- SERINC5: (potential, p 7.03e-4)
- SPHKAP: (potential, p 5.76e-5)
- ATCAY: (potential, p 1.18e-4)
- PARM1: (potential, p 7.62e-5)
- IFIT2: (potential, p 3.22e-4)
- HACD1: (potential, p 1.96e-4)
- NOP2: (potential, p 5.16e-4)
- ZBTB18: (potential, p 3.29e-4)
- UNC5A: (potential, p 6.55e-4)
- MARK3: (potential, p 2.20e-4)
- TLCD3B: (potential, p 2.32e-4)
- KCNK3: (potential, p 1.28e-5)
- FLRT1: (potential, p 2.02e-4)
- RPS10-NUDT3: (potential, p 2.05e-4)
- HDGFL3: (potential, p 4.62e-4)
- NDUFB8: (potential, p 1.05e-6)
- ITGA9: (potential, p 1.69e-4)
- MMS19: (potential, p 1.91e-4)
- MACO1: (potential, p 8.57e-5)
- CADPS: (potential, p 8.00e-4)
- ATL1: (potential, p 7.50e-4)
- TCEAL2: (potential, p 1.73e-4)
- SENP5: (potential, p 5.29e-4)
- ERCC6: (potential, p 5.20e-4)
- ABHD16A: (potential, p 9.51e-8)
- PIP4K2A: (potential, p 9.04e-4)
- COQ8A: (potential, p 4.82e-4)
- NUDT21: (potential, p 6.40e-4)
- MTHFSD: (potential, p 9.12e-6)
- SLC68A1 (solute carrier family 68 member 1): (potential, p 5.91e-4)
- CNKSR3: (potential, p 8.98e-4)
- NSUN6: (potential, p 7.36e-6)
- PGS1: (potential, p 4.34e-4)
- AP3M1: (potential, p 3.27e-4)
- PPP2R3A: (potential, p 1.60e-4)
- SCHIP1 (schwannomin interacting protein 1): (potential, p 2.25e-4)
- FERMT1: (potential, p 3.92e-5)
- NKAIN1: (potential, p 2.78e-4)
- FRMPD3 (FERM and PDZ domain containing 3): (potential, p 1.42e-4)
- DSCAML1: (potential, p 3.23e-5)
- INTS9: (potential, p 1.84e-4)
- VPS33B: (potential, p 2.11e-5)
- ADCY5: (potential, p 1.87e-4)
- AKAP6: (potential, p 9.73e-6)
- HECTD4: (potential, p 4.67e-4)
- SLITRK5: (potential, p 2.07e-5)
- SEPHS1: (potential, p 1.58e-5)
- RALGDS: (potential, p 4.72e-4)
- USP6NL: (potential, p 4.04e-4)
- ANKRD26: (potential, p 2.44e-5)
